Gene list: PMC6760591-41366 2019 405 MOESM4 ESM.docx-0-Supplementary Table 1 Association Of The Individual Candidate SNPs With Baseline And 10-Year Follow-Up BMI Obesity Overweight 1
Species: Homo sapiens
Database: Enrichr library Rummagene signatures
Study: PMC6760591
Set type: gene sets mined from supplementary tables of open-access papers
Resource: https://rummagene.com/

Labelled up (11):
BDNF FTO GNPDA2 GP2 ITIH4 KCNQ1 MAP2K5 MC4R PAX6 PCSK1 SEC16B
